mitochondrial inner boundary membrane
Aspergillus nidulans FGSC A4, Gene Ontology annotations

The portion of the mitochondrial inner membrane that is not invaginated to form cristae. The inner boundary membrane lies parallel to the outer membrane.

Identifier: GO:0097002
Synonyms: inner bounding mitochondrial membrane
Parent terms: is a cellular anatomical structure; part of mitochondrial inner membrane
Aspect: cellular component
Evidence codes: IEA electronic annotation

Genes annotated directly (1):
- ANIA_01093 (dynamin-related GTPase MGM1): located in, IEA
